Organism: Homo sapiens
Source: Blood transcription modules (Li and others, 2014)

Genes (52):
- ADGRE3 (adhesion G protein-coupled receptor E3)
- ADGRG3 (adhesion G protein-coupled receptor G3)
- ALPL (alkaline phosphatase, biomineralization associated)
- BASP1 (brain abundant membrane attached signal protein 1)
- C5AR1 (complement C5a receptor 1)
- CDA (cytidine deaminase)
- CHI3L1 (chitinase 3 like 1)
- CMTM2 (CKLF like MARVEL transmembrane domain containing 2)
- CREB5 (cAMP responsive element binding protein 5)
- CSF3R (colony stimulating factor 3 receptor)
- CXCR1 (C-X-C motif chemokine receptor 1)
- CYP4F3 (cytochrome P450 family 4 subfamily F member 3)
- DGAT2 (diacylglycerol O-acyltransferase 2)
- FCGR2A (Fc gamma receptor IIa)
- FCGR3A (Fc gamma receptor IIIa)
- FCGR3B (Fc gamma receptor IIIb)
- FFAR2 (free fatty acid receptor 2)
- FPR1 (formyl peptide receptor 1)
- FPR2 (formyl peptide receptor 2)
- G0S2 (G0/G1 switch 2)
- GLT1D1 (glycosyltransferase 1 domain containing 1)
- HCAR3 (hydroxycarboxylic acid receptor 3)
- KCNJ15 (potassium inwardly rectifying channel subfamily J member 15)
- KRT23 (keratin 23)
- LIN7A (lin-7 cell polarity scaffold A)
- LRG1 (leucine rich alpha-2-glycoprotein 1)
- LRRC4 (leucine rich repeat containing 4)
- MANSC1 (MANSC domain containing 1)
- MGAM (maltase-glucoamylase)
- MGC31957
- MME (membrane metalloendopeptidase)
- MSRB1 (methionine sulfoxide reductase B1)
- MXD1 (MAX dimerization protein 1)
- NCF4 (neutrophil cytosolic factor 4)
- NFE2 (nuclear factor, erythroid 2)
- NLRP12 (NLR family pyrin domain containing 12)
- ORM1 (orosomucoid 1)
- PFKFB4 (6-phosphofructo-2-kinase/fructose-2,6-biphosphatase 4)
- PROK2 (prokineticin 2)
- PTAFR (platelet activating factor receptor)
- PYGL (glycogen phosphorylase L)
- REPS2 (RALBP1 associated Eps domain containing 2)
- RGL4 (ral guanine nucleotide dissociation stimulator like 4)
- RNF24 (ring finger protein 24)
- S100P (S100 calcium binding protein P)
- SLC22A4 (solute carrier family 22 member 4)
- ST6GALNAC2 (ST6 N-acetylgalactosaminide alpha-2,6-sialyltransferase 2)
- STEAP4 (STEAP4 metalloreductase)
- TNFRSF10C (TNF receptor superfamily member 10c)
- TREM1 (triggering receptor expressed on myeloid cells 1)
- VNN2 (vanin 2)
- VNN3P (vanin 3, pseudogene)

Module: enriched in neutrophils (I) (M37.1)
